Organism: Caenorhabditis elegans
Source: Gene Ontology annotations
Aspect: biological process
Evidence codes: IBA biological aspect of ancestor; IEA electronic annotation

Genes annotated directly (1):
- aps-3 (AP complex mu/sigma subunit domain-containing protein): involved in, IEA

Genes annotated directly: involved in, IBA (6):
- apd-3 (AP-3 complex subunit delta;AP-3 complex subunit delta domain-containing protein)
- apm-1 (MHD domain-containing protein)
- apm-3 (MHD domain-containing protein)
- dpy-23 (AP-2 complex subunit mu)
- unc-101 (AP-1 complex subunit mu-1-I;MHD domain-containing protein)
- vti-1 (t-SNARE coiled-coil homology domain-containing protein)

Further genes annotated to more specific terms (3):
cln-3.2, ril-2, cln-3.1

GO term: Golgi to vacuole transport
The directed movement of substances from the Golgi to the vacuole.
Identifier: GO:0006896
Synonyms: Golgi to vacuole vesicle-mediated transport
Parent terms: is a post-Golgi vesicle-mediated transport; is a vacuolar transport
Child terms with annotated genes: Golgi to lysosome transport (3)
